# fes

Organism: Homo sapiens
Source: Harmonizome dataset GeneRIF Biological Term Annotations
Set type: biological term
Association: gene-biological term associations from literature-supported statements describing functions of genes
Measurement: association by literature curation

FES proto-oncogene, tyrosine kinase. This gene encodes the human cellular counterpart of a feline sarcoma retrovirus protein with transforming capabilities. The gene product has tyrosine-specific protein kinase activity and that activity is required for maintenance of cellular transformation. Its chromosomal location has linked it to a specific translocation event identified in patients with acute promyelocytic leukemia but it is also involved in normal hematopoiesis as well as growth factor and cytokine receptor signaling. Alternative splicing results in multiple variants encoding different isoforms.[provided by RefSeq, Jan 2009] (NCBI Entrez Gene Database, 2242)

Genes (31):
- ABL1 (ABL proto-oncogene 1, non-receptor tyrosine kinase)
- ACO1 (aconitase 1)
- CIAO1 (cytosolic iron-sulfur assembly component 1)
- CIAO2A (cytosolic iron-sulfur assembly component 2A)
- CIAO2B (cytosolic iron-sulfur assembly component 2B)
- CIAO3 (cytosolic iron-sulfur assembly component 3)
- CISD1 (CDGSH iron sulfur domain 1)
- CISD2 (CDGSH iron sulfur domain 2)
- DBH (dopamine beta-hydroxylase)
- FDX2 (ferredoxin 2)
- FES (FES proto-oncogene, tyrosine kinase)
- FGF2 (fibroblast growth factor 2)
- FTMT (ferritin mitochondrial)
- FXN (frataxin)
- FYN (FYN proto-oncogene, Src family tyrosine kinase)
- GLRX2 (glutaredoxin 2)
- GLRX3 (glutaredoxin 3)
- HMGCS2 (3-hydroxy-3-methylglutaryl-CoA synthase 2)
- ISCU (iron-sulfur cluster assembly enzyme)
- KIT (KIT proto-oncogene, receptor tyrosine kinase)
- KITLG (KIT ligand)
- LYRM4 (LYR motif containing 4)
- MMS19 (MMS19 cytosolic iron-sulfur assembly component)
- NDUFS5 (NADH:ubiquinone oxidoreductase subunit S5)
- NFU1 (NFU1 iron-sulfur cluster scaffold)
- NUBP1 (NUBP iron-sulfur cluster assembly factor 1, cytosolic)
- NUBPL (NUBP iron-sulfur cluster assembly factor, mitochondrial)
- RSAD2 (radical S-adenosyl methionine domain containing 2)
- SERPINF1 (serpin family F member 1)
- TRIM28 (tripartite motif containing 28)
- VEGFA (vascular endothelial growth factor A)
